# sn-glycerol 1-phosphatase activity

Organism: Arabidopsis thaliana
Source: Gene Ontology annotations
Aspect: molecular function
Evidence codes: EXP inferred from experiment; IEA electronic annotation

Catalysis of the reaction: H2O + sn-glycerol 1-phosphate = glycerol + phosphate.

Genes annotated directly (2):
- GS1 (Haloacid dehalogenase-like hydrolase (HAD) superfamily protein): enables, IEA
- GPP1 (glycerol-3-phosphatase 1): enables, EXP PMID:17136424; IEA

Identifier: GO:0000121
Parent terms: is a phosphatase activity
